# congenital symmetric circumferential skin creases 1

Organism: Caenorhabditis elegans
Source: Alliance of Genome Resources disease annotations
Evidence codes: IEA electronic annotation

A multiple benign circumferential skin creases on limbs characterized by folding of excess skin, which leads to ringed creases, primarily of the limbs, intellectual disability, cleft palate, and dysmorphic features that has material basis in heterozygous mutation in the TUBB gene on chromosome 6p21.33.

Associated genes (3):
- ben-1 (Tubulin beta chain): implicated via orthology, IEA based on TUBB (Hsa)
- tbb-4 (Tubulin beta-4 chain): implicated via orthology, IEA based on TUBB (Hsa)
- tbb-1 (Tubulin beta chain): implicated via orthology, IEA based on TUBB (Hsa)

Identifier: DOID:0112242
Synonyms: CSCSC1; MULTIPLE BENIGN CIRCUMFERENTIAL SKIN CREASES ON LIMBS 1
Parent terms: is a autosomal dominant disease; is a multiple benign circumferential skin creases on limbs
